Organism: Drosophila melanogaster
Source: FlyBase phenotype annotations (phenotypic class, or the anatomical structure affected)

Genes whose perturbation gives this phenotype (12):
- Abl (Abl tyrosine kinase): Abl<1> PMID:19686588
- comm (commissureless): comm<Δe39> (embryonic stage 16) PMID:20570941; comm<072> (embryonic stage 16) PMID:15657595
- fra (frazzled): fra<3> PMID:8861904; fra<3> (embryonic stage) PMID:39353037; fra<4> PMID:8861904
- jing (jing): jing<3> PMID:12015288
- kuz (kuzbanian): kuz<H143> (embryonic stage 16) PMID:20570941; kuz<e29-4> (embryonic stage 16) PMID:20570941; kuz<unspecified> (embryonic stage 16) PMID:20570941
- robo1 (roundabout 1): robo1<unspecified> (embryonic stage 16) PMID:20570941; robo1<1> PMID:20206526; robo1<BG01092> PMID:18215236
- sli (slit): sli<unspecified> (embryonic stage 16) PMID:20570941; sli<2> (embryonic stage 16) PMID:20570941
- Sos (Son of sevenless): Sos<e2H> (embryonic stage 17) PMID:20147552
- Tace (tace): Tace<19> (embryonic stage) PMID:36476876
- Trim9 (Tripartite motif containing 9): Trim9<46> PMID:21338947
- tutl (turtle): tutl<01085> PMID:19686588
- Vav (Vav guanine nucleotide exchange factor): Vav<3> (embryonic stage 17) PMID:20147552; Vav<G0147> (embryonic stage 17) PMID:20147552; Vav<1> (embryonic stage 17) PMID:20147552; 1 more

Further genes annotated to more specific terms (106):
csw mmy gcm Atg1 ptc ttk lute Dscam1 pros hh wwy bac ctp cas beta-Spec wg mas ena vvl Dr loqs vnd sad schmalspur pod1
lz moch fzr Egfr Antp vn CycA gsb spo sim spen lola Src42A Wnt5 hbn Stat92E pel toy hb phtm foi robo2 siz mid sro
nerfin-1 InR ems Pen Dscam3 CadN abof pav dode mbc oc Hem AGO1 wrapper drl vcg brk exd Reph chs Dark sas Src64B shd verfilzt
S tgo gkt fand arm alpha-Spec spdo rho inv mud dib kub pnt SCAR hth Kr ripp mira alphaTub67C lab en bum dock aos D
Ser spi elav Cyfip SoxN HSPC300

Phenotype: commissure
A fiber bundle that crosses the midline, connecting both hemispheres (Ito et al., 2014).
Identifier: FBbt:00007084
Synonyms: midline crossing tract
Parent terms: is a tract
Child terms with annotated genes: symmetrical commissure (116)
